Organism: Mus musculus
Source: Mouse Genome Informatics, Mammalian Phenotype annotations of single-gene genotypes

Genes whose perturbation gives this phenotype (6):
- Adipoq (adiponectin, C1Q and collagen domain containing): Adipoq<tm1Ish>/Adipoq<tm1Ish> PMID:23684624
- Bmal1 (basic helix-loop-helix ARNT like 1): Bmal1<tm1Bra>/Bmal1<tm1Bra> PMID:15739187
- Mgp (matrix Gla protein): Mgp<tm1Kry>/Mgp<tm1Kry> PMID:23994172
- Nos3 (nitric oxide synthase 3, endothelial cell): Nos3<tm1Unc>/Nos3<tm1Unc> PMID:16763060
- Siglec15 (sialic acid binding Ig-like lectin 15): Siglec15<tm1Yohi>/Siglec15<tm1Yohi> PMID:23238125
- Tmem64 (transmembrane protein 64): Tmem64<Gt(SYA242)Byg>/Tmem64<Gt(SYA242)Byg> PMID:23395171

Phenotype: increased circulating osteocalcin level
greater than the normal blood concentration of this noncollagenous protein hormone found in bone and dentin, which is secreted by osteoblasts
Identifier: MP:0030984
Synonyms: increased circulating BGLAP level; increased circulating bone gamma-carboxyglutamic acid-containing protein level
Parent terms: is a abnormal circulating osteocalcin level; is a increased circulating hormone level
